GO term: phosphoribosylamine-glycine ligase activity
Species: Escherichia coli K-12
Database: Gene Ontology annotations
Description: Catalysis of the reaction: 5-phospho-D-ribosylamine + ATP + glycine = N(1)-(5-phospho-D-ribosyl)glycinamide + ADP + 2 H+ + phosphate.
Identifier: GO:0004637
Parent terms: is a ligase activity, forming carbon-nitrogen bonds
Aspect: molecular function
Evidence codes: IBA biological aspect of ancestor; IDA direct assay; IEA electronic annotation

Genes annotated directly (2):
- purD (phosphoribosylamine--glycine ligase): enables, IDA PMID:2182115; IEA; IBA
- purM (phosphoribosylformylglycinamide cyclo-ligase): enables, IBA
